Organism: Homo sapiens
Source: Harmonizome dataset COSMIC Cell Line Gene CNV Profiles
Set type: cell line
Association: gene-cell line associations by copy number variation of gene across cell lines
Measurement: copy number variation by microarray

High copy number (484):
XCL1, STYXL2, XCL2, ADCY10, NME7, MPC2, SLC19A2, TADA1, MPZL1, DCAF6, GPA33, MIR557, GPR161, FMO9P, ANKRD36BP1, TBX19, ATP1B1, LOC100505918, POGK, CCDC181, TIPRL, MAEL, ILDR2, BLZF1, SFT2D2,
LOC440700, METTL18, UCK2, DPT, CREG1, LOC400794, FAM78B, RCSD1, MGST3, RXRG, SELE, LMX1A, F5, ALDH9A1, POU2F1, TMCO1, SELP, MIR921, SELL, CD247, MIR3658, LRRC52, LINC00626, FMO1, MIR1295A,
TOP1P1, GORAB, METTL13, FMO2, MIR1295B, FMO6P, FMO4, FMO3, USP21, MIR3120, ADAMTS4, PPOX, OR10J3, SLAMF8, MROH9, AIM2, OR10J5, OR10J1, OLFML2B, ITLN2, ITLN1, IFI16, APCS, SNHG28, MIR4654,
SDHC, GPATCH4, KIRREL1, FCGR2A, PRCC, DNM3OS, TAGLN2, INSRR, KLHDC9, MYOC, CRABP2, DUSP23, HAPLN2, DNM3, NECTIN4, B4GALT3, NUF2, FCER1A, SH2D2A, PYHIN1, LY9, F11R, PFDN2, NES, FCRL6,
FCRLA, FCRLB, LOC646268, CRP, ARHGAP30, TTC24, NOS1AP, VAMP4, PRRC2C, UFC1, TSTD1, CFAP126, CADM3, BCAN, SH2D1B, DUSP12, USF1, MRPL24, METTL25B, MPZ, VSIG8, CD244, MIR556, SPATA46, NAXE,
HDGF, C1orf226, HSPA6, DEDD, NIT1, ISG20L2, RPL31P11, MIR5187, CD1B, UAP1, CD48, ATF6, ETV3, CD1A, TOMM40L, CD1C, FCRL5, ARHGEF11, CD1E, PIGM, NTRK1, UHMK1, OR10T2, MIR765, NDUFS2,
KCNJ9, CD1D, PEAR1, ATP1A2, APOA2, KCNJ10, CD5L, LRRC71, RGS4, SLAMF7, RGS5, FCRL1, FCRL2, FCRL3, FCRL4, OR10K2, OR6P1, OR10K1, IGSF8, IGSF9, IQGAP3, OR10Z1, OR10X1, OR10R2, SLAMF9,
OR6K6, CYCSP52, MNDA, ETV3L, PCP4L1, OR6N1, OR6N2, FCER1G, NR1I3, SPTA1, OR6K2, OR6K3, PEX19, KHDC4, MEF2D, PEA15, CCT3, SEMA4A, SSR2, YY1AP1, GON4L, PMF1-BGLAP, DAP3, RAB25, PMF1,
RXFP4, RUSC1, NHLH1, POU5F1P4, TMEM79, SLC25A44, BGLAP, CASQ1, ATP1A4, RIT1, TSACC, UBQLN4, ASH1L-AS1, MSTO2P, MSTO1, PAQR6, GLMP, ASH1L, SMG5, SYT11, SLAMF1, MIR555, DCAF8, ARHGEF2, LAMTOR2,
SCARNA4, MEX3A, VHLL, RHBG, RUSC1-AS1, FDPS, ADAM15, EFNA3, SLC50A1, EFNA4, HCN3, CD84, MIR9-1HG, EFNA1, LMNA, MIR9-1, DPM3, VANGL2, MIR92B, GBA1, THBS3, KRTCAP2, SCAMP3, MUC1, SUMO1P3,
COPA, NCSTN, ENTREP3, TRIM46, SLAMF6, PKLR, CLK2, MTX1, MIR4258, FLAD1, LOC100505666, SHC1, ZBTB7B, CKS1B, DCST2, DCST1, PBXIP1, LENEP, PYGO2, PMVK, CHRNB2, UBE2Q1, ADAR, SHE, KCNN3,
IL6R, AQP10, LCE6A, LCE3A, ATP8B2, HAX1, LCE1F, LCE2D, SMCP, SPRR2D, ZMPSTE24, UBAP2L, LCE2C, KPLCE, TMCO2, LTAP1, LCE1B, LCE2B, LCE1A, LCE2A, KPRP, LCE1C, PPT1, TPM3, CFAP141,
SPRR3, SPRR1A, SPRR1B, IVL, LCE4A, MIR190B, JTB, PRR9, OTUD7B, SPRR2G, LORICRIN, RPS27, NUP210L, CRTC2, SV2A, RLF, SLC27A3, DENND4B, MTMR11, SLC39A1, GATAD2B, H2AC21, H2AC20, CREB3L4, SF3B4,
SPRR4, LELP1, SPRR2C, H2BC21, CAP1, SPRR2F, BOLA1, SPRR2E, RAB13, SPRR2B, INTS3, SNORA58, S100A7P3, S100A4, S100A5, SPRR2A, S100A7, PGLYRP4, PGLYRP3, S100A9, S100A8, CHTOP, S100A16, S100A6, S100A14,
S100A7A, S100A12, S100A13, S100A1, SNAPIN, NPR1, S100A2, ILF2, S100A3, APH1A, C1orf54, ANP32E, PLEKHO1, VPS45, MFSD2A, CA14, PPIE, RFX5, SCNM1, TIPE2, PRPF3, BMP8B, OXCT2, SELENBP1, MRPS21,
LYSMD1, TNFAIP8L2-SCNM1, PI4KB, PIP5K1A, ZNF687, PSMB4, PSMD4, TMOD4, CERS2, POGZ, VPS72, SETDB1, CDC42SE1, C1orf56, GABPB2, SEMA6C, TRIT1, MLLT11, ANXA9, MINDY1, BNIPL, PRUNE1, ARNT, RPRD2, HORMAD1,
ENSA, FALEC, TARS2, CTSS, CTSK, ECM1, GOLPH3L, MIR4257, ADAMTSL4, MCL1, SCARNA3, TNR, COP1, PAPPA2, PACRG, SNORD76, MRPS14, CACYBP, SNORD44, SNORD79, SNORD80, GPR52, GAS5-AS1, GAS5, SNORD47,
SERPINC1, RC3H1, ZBTB37, MIR3119-1, KIAA0040, NTMT2, TNN, SCYL3, FIRRM, KIFAP3, MIR3119-2, PRKN, RABGAP1L, SPRY3, VAMP7, TNFSF18, PRDX6, TNFSF4, SLC9C2, AGPAT4-IT1, C1orf105, DARS2, ASTN1, LOC100506023, PIGC,
AGPAT4, CENPL, ANKRD45, KLHL20, LOC730159, SNORD75, FCGR2B, FCGR3B, FCGR2C, HSPA7, SNORD78, FCGR3A, FASLG, PRRX1, SUCO, OR6Y1, SNORD74, GBA1LP, SMARCA2, KCNV2, PUM3, VLDLR, SNORD81, KANK1, RFX3,
DOCK8-AS1, DMRT1, ZNG1A, FOXD4, DOCK8, TDRD10, LCE1E, LCE1D, SNORD77

Low copy number (11):
OR4F29, LOC100132062, SNORD115-10, SNORD115-9, LOC100133331, LOC729737, SNORD115-8, SNORD115-7, SNORD115-6, OR4F5, BTNL3

Gene set: NCI-H1876
disease: carcinoma; classic small cell lung cancer (lung primary) (Cell Line Ontology, CLO_0008027)
